IKZF5 (IKAROS family zinc finger 5)
Homo sapiens, ChEA3 tissue library, muscle

Content: genes co-expressed with the factor in samples of this tissue

Co-expressed genes (300):
SMNDC1, UCHL5, PPP3R1, EIF3J, DDX1, CEBPZOS, CUL3, UBE2B, SLAIN2, PPP2R2A, TRMT13, CBLL1, PHF10, VAPB, PPP3CB, SYPL1, FAM217B, UBE2D1, PPP6C, TSLIG3B, RBM18, TAF4, LUC7L2, EIF4E3, RCOR3,
BRMS1L, CUL2, RPAP3, EIF5, YWHAG, CMBL, UBE2G1, TXNL1, R3HDM1, MARF1, SGCB, RPIA, TOB1, NRDC, FOXJ3, RAB12, SDHC, ACADL, AKAP7, COBL, METAP1D, ABRAXAS2, BMI1, TMEM233, RBM17,
CDNF, BRCC3, TAPT1, MSL2, SETD6, RINT1, PPM1B, ACADM, VGLL2, RTF1, E2F6, COPS3, PPID, KPNA3, ATF1, LHX6, MED14, TM6SF1, ASB15, WWP1, JPH1, PPTC7, RCHY1, NDUFA5, DNAJB6,
AGL, NIPSNAP3B, FKBP3, PABIR1, RPRD2, PIK3CB, RAB10, FXN, PRKAB2, MTERF4, ANKRD46, CNBP, DLD, OSBPL1A, ZBTB26, HIBCH, NEXN, RWDD4, RBM22, RBM48, HADH, TRMT1L, ZNF706, PATL1, CAB39,
PLPBP, FBXL17, EBAG9, FXR1, POLE3, PHYH, SCRN3, PRDX3, NIPSNAP2, GPN3, AKTIP, EIF1AX, SYPL2, GHR, LSMEM1, ETFRF1, TCAIM, BHLHE41, GUF1, HSF2, KCMF1, UBL3, IFT54, PCMTD2, PKIA,
RBFOX1, DNAJC27, CHRAC1, MAGOH2P, SBDS, SIRT1, SRRD, UBE2G2, GKAP1, OTUD4, VEZF1, ALDH5A1, NAA30, SATB1, CA2, RPRD1B, HCCS, CAP2, DDX46, CPEB3, RPS6KB1, GCSH, VCPKMT, NKIRAS1, TLE1,
PABPC4, RNF146, FBXO45, PHKB, GID4, TAF3, SUCLA2, TSPAN7, NT5C3A, PCMT1, UTP11, MTERF3, SMDT1, CD38, ATPAF1, LMBRD1, HIF1AN, RABL3, DCAF5, AHCYL2, ART3, HOXC10, ENSA, CLIC5, SESN1,
SIX1, ZCCHC10, IKZF4, LMOD3, COQ3, SDHD, ASB4, ASB8, TWNK, NFATC1, SPATA2, SMCO1, DCAF6, TTC32, RMP64, KAT2B, BOLL, ANAPC16, KPNA1, CACNG1, SP2, CLYBL, HOXA10, SNRNP27, LBX1,
COPS5, BCL2, RRP15, MAP2K7, TBX1, HTATSF1, YIPF7, OSBP, POPDC3, PRKRA, CCSER2, SPRYD7, QDPR, RP11-472B18.1, HSDL2, RAVER2, NAA50, DTWD2, SLC25A30, FAM220A, TSR1, LRRC20, CDKN1B, MAOB, TOR1AIP1,
EPM2A, LTAP1, DYNLL2, SGCG, HJV, NDUFAF6, MMUT, GFM1, PPIG, LRRC39, CHRNA10, GIMAP7, ZNF25, STAU2, ANKRD40, BCL7B, AK3, AMPD1, TAL2, BTBD1, CEP63, STAC3, CTDNEP1, PPDPFL, MTMR10,
ACADSB, TMED5, NKAIN1, OLA1, C22orf39, CNNM4, PREP, USP39, WBP11, OSBPL11, SMIM10L1, ACAT1, ARMH3, C11orf71, CUL5, PHTF2, PDIK1L, MKKS, KLF14, DNAJC21, THNSL1, COX11, PRKAR2A, VDAC3, PARP2,
TMOD4, UBE2D4, PM20D2, CNOT4, CEP20, PTP4A1, NRG4, TMEM143, RABEP1, SLC24A3, TNNC2, FOXO4, CTCF, XPA, DBNDD2, TESK2, RWDD2B, GRSF1, OXA1L, ADHFE1, MRPL19, OXR1, TLE1P1, HAT1, MRPS35
